# roof of mouth development

Organism: Xenopus tropicalis
Source: Gene Ontology annotations
Aspect: biological process
Evidence codes: ISS sequence or structural similarity

The biological process whose specific outcome is the progression of the roof of the mouth from an initial condition to its mature state. This process begins with the formation of the structure and ends with the mature structure. The roof of the mouth is the partition that separates the nasal and oral cavities.

Genes annotated directly (1):
- tcf21 (transcription factor 21): acts upstream of or within, ISS

Identifier: GO:0060021
Synonyms: palatum development
Parent terms: is a animal gross anatomical part developmental process
